PNPO
Homo sapiens, miEAA, NPInter mature

microRNAs (22):
- hsa-miR-9-3p
- hsa-miR-154-3p
- hsa-miR-587
- hsa-miR-320c
- hsa-miR-384
- hsa-miR-378a-3p
- hsa-miR-1224-3p
- hsa-miR-616-3p
- hsa-miR-1263
- hsa-miR-129-2-3p
- hsa-miR-141-3p
- hsa-miR-320d
- hsa-miR-320b
- hsa-miR-129-1-3p
- hsa-miR-3154
- hsa-miR-202-3p
- hsa-miR-634
- hsa-miR-320a-3p
- hsa-miR-376c-3p
- hsa-miR-708-3p
- hsa-miR-28-3p
- hsa-miR-1283
